CARMINE
Homo sapiens, Harmonizome dataset DGIdb Drug Targets 2026

Link: https://dgidb.org/results?searchType=drug&searchTerms=CARMINE
Set type: drug
Association: protein-drug associations by data aggregation and curation
Measurement: association by data aggregation

Genes (12):
EYA2, TDP1, RORC, RECQL, APEX1, FEN1, POLI, HPGD, POLK, KDM4E, ALDH1A1, EHMT2
